Med1 (mediator complex subunit 1)
Mus musculus, RegNetwork

Targets (127):
Abca1 Abcb4 Acadm Adipoq Agt Alas1 Ankrd1 Apoa1 Ccn2 Ccnd3 Cd36 Cdk19 Cdk8 Cdk9 Cebpa Cebpb Cpt1a Cpt2 Cyp1a1 Cyp4a12a Cyp4a14 Cyp4a31 Cyp7a1 Egr2 Ep300
Esr2 Esrrb Esrrg Fabp1 Fabp4 Fads1 Fdft1 Fhl2 G0s2 Gata1 Gata2 Gata3 Gata4 Gata6 Glipr1 Grhl1 Hdac3 Hif1a Hmgcr Hmgcs2 Hnf4a Klf4 Lep Lpl Med10
Med11 Med12 Med13 Med13l Med14 Med15 Med16 Med17 Med18 Med19 Med21 Med23 Med25 Med26 Med27 Med28 Med30 Med31 Med4 Med7 Ncoa3 Ncoa6 Nfya Nfyc Npas2
Nr0b1 Nr0b2 Nr1d1 Nr1d2 Nr1h3 Nr1h4 Nr1i2 Nr1i3 Nr2c2ap Nr2e1 Nr2f6 Nr4a1 Nr4a2 Nr5a1 Nr5a2 Nrbf2 Pck1 Plin1 Plin2 Ppard Pparg Ppargc1a Rarg Rorc Rxra
Rxrb Sin3b Slc27a1 Smarcd3 Sp1 Srebf1 Srebf2 Sult2a6 Sult2a8 Tbl1xr1 Tead3 Tead4 Tfcp2l1 Tgfb1 Tgs1 Thrap3 Thrb Tiam2 Tnf Tnfrsf21 Trib3 Txnrd1 Vdr Wnt1 Wnt10b
Wwtr1 Yap1
